GO term: eclosion hormone activity
Species: Drosophila melanogaster
Database: Gene Ontology annotations
Description: The action characteristic of eclosion hormone, a peptide hormone that, upon receptor binding, triggers the death of certain muscles and neurons during insect metamorphosis.
Identifier: GO:0008031
Parent terms: is a neuropeptide hormone activity
Aspect: molecular function
Evidence codes: ISS sequence or structural similarity; NAS non-traceable author statement

Genes annotated directly (1):
- Eh (Eclosion hormone): enables, NAS PMID:11381038; ISS PMID:8344291
